GO term: gamma-tubulin ring complex
Species: Rattus norvegicus
Database: Gene Ontology annotations
Description: A complex of gamma tubulin and associated proteins thought to be formed by multimerization of gamma-tubulin small complexes. An example of this structure is found in Schizosaccharomyces pombe.
Identifier: GO:0000931
Synonyms: gamma-TuRC
Parent terms: is a gamma-tubulin complex
Aspect: cellular component
Evidence codes: IBA biological aspect of ancestor; IEA electronic annotation; ISO sequence orthology; ISS sequence or structural similarity

Genes annotated directly (7):
- Tubgcp5 (tubulin gamma complex component 5): part of, ISO
- Tubg1 (tubulin, gamma 1): part of, IBA
- Tubg2 (tubulin, gamma 2): part of, IBA
- Nme7 (NME/NM23 family member 7): part of, ISS; ISO
- Cdk5rap2 (CDK5 regulatory subunit associated protein 2): colocalizes with, IEA | part of, ISO
- Mzt1 (mitotic spindle organizing protein 1): part of, IEA; IBA; ISO
- Tubgcp6 (tubulin gamma complex component 6): part of, IEA; ISO
